Organism: Rattus norvegicus
Source: Rat Genome Database disease ontology annotations
Evidence codes: ISO sequence orthology; ISS sequence or structural similarity

Genes annotated directly (8):
- Rnaseh2b (ribonuclease H2, subunit B): ISO from CTD; ISO from ClinVar PMID:16199547
- Rnaseh2a (ribonuclease H2, subunit A): ISO from ClinVar PMID:17846997
- Samhd1 (SAM and HD domain containing deoxynucleoside triphosphate triphosphohydrolase 1): ISO from ClinVar PMID:16199547; ISO from CTD PMID:23364794
- Ifih1 (interferon induced with helicase C domain 1): ISO from CTD PMID:24686847; ISO from ClinVar PMID:25741868
- Rnaseh2c (ribonuclease H2, subunit C): ISO from ClinVar PMID:17846997
- Adar (adenosine deaminase, RNA-specific): ISO from CTD PMID:23001123; ISO PMID:23001123; ISS from MouseDO
- Usp18 (ubiquitin specific peptidase 18): ISO from CTD
- Trex1 (three prime repair exonuclease 1): ISO from CTD PMID:16845398; ISS from MouseDO

Further genes annotated to more specific terms (3):
- Atrip (ATR interacting protein)
- Dok7 (docking protein 7)
- Lsm11 (LSM11, U7 small nuclear RNA associated)

Disease: Aicardi-Goutieres syndrome
A syndrome that is a genetically heterogeneous encephalopathy characterized in its most severe form by cerebral atrophy, leukodystrophy, intracranial calcifications, chronic cerebrospinal fluid lymphocytosis, increased CSF alpha-interferon, and negative serologic investigations for common prenatal infections.
Identifier: DOID:0050629
Synonyms: AGS; Cree encephalitis; encephalopathy with basal ganglia calcification; familial infantile encephalopathy with intracranial calcification and chronic cerebrospinal fluid lymphocytosis; pseudotoxoplasmosis syndrome
Parent terms: is a autosomal genetic disease; is a basal ganglia calcification; is a syndrome; is a autoimmune disease of the nervous system; is a Nervous System Malformations
Child terms with annotated genes: Aicardi-Goutieres syndrome 1 (4); Aicardi-Goutieres syndrome 2 (1); Aicardi-Goutieres syndrome 3 (1); Aicardi-Goutieres syndrome 4 (1); Aicardi-Goutieres syndrome 5 (1); Aicardi-Goutieres syndrome 6 (1); Aicardi-Goutieres syndrome 7 (1); Aicardi-Goutieres syndrome 8 (1)
